Organism: Nakaseomyces glabratus CBS 138
Source: Candida Genome Database phenotype annotations

Genes whose perturbation gives this phenotype (1):
- CBF1 (Cbf1p): repressible, haploid, classical genetics, partial arrest in G2 PMID:11438645

Phenotype: cell cycle progression in G2 phase: arrested
Progression of cells through the G2 phase or second gap phase of the mitotic cell cycle, the interval between the completion of DNA synthesis and the beginning of mitosis.
